Disease: pontocerebellar hypoplasia, type 1F
Species: Homo sapiens
Database: GenCC gene-disease validity submissions
Identifier: MONDO:0030261

Genes (1):
- EXOSC1 (exosome component 1): limited (autosomal recessive, Labcorp Genetics (formerly Invitae)) PMID:33463720 PMID:37024942; limited (autosomal recessive, PanelApp Australia) PMID:33463720
